ERBB4
Homo sapiens, miEAA, NPInter mature

microRNAs (16):
- hsa-miR-10b-3p
- hsa-miR-1262
- hsa-miR-194-5p
- hsa-miR-22-3p
- hsa-miR-221-3p
- hsa-miR-222-3p
- hsa-miR-330-3p
- hsa-miR-379-3p
- hsa-miR-383-5p
- hsa-miR-411-3p
- hsa-miR-4330
- hsa-miR-495-3p
- hsa-miR-551a
- hsa-miR-551b-3p
- hsa-miR-5688
- hsa-miR-607
